# PITX2 (paired like homeodomain 2)

Organism: Homo sapiens
Source: ChEA3 tissue library, urinary
Content: genes co-expressed with the factor in samples of this tissue

Co-expressed genes (300):
RAB9B, ANKRD34A, SUMO2P17, CDKN2C, WRAP53, ASB2, RANBP1, DKC1, ZNF324B, PAX6, RP11-178C3.8, DLX1, HOXD12, DCLRE1B, LHX2, FOXG1, CDC5L, TARS2, BRME1, HES5, GATA6, RCC1, NEUROG2, PUSL1, GEMIN4,
NPPC, VGLL2, ISL1, LNP1, NKX3-2, GPR37, CTPS1, MPP2, ZWINT, PPP1R8, SNAP47, GNL3, ASB5, RRM1, TWIST1, CTD-2554C21.1, ZFHX4, OTX1, MYBL2, KCNB2, MCM2, MAB21L1, NCDN, RFC5, TCOF1,
C19orf48P, RBBP7, LINC02693, ALDH18A1, BTN2A2, NOP58, KMT5A, PRDM13, FAF1, ASIC1, SHOX2, LIN37, PDGFRL, LBX1, GATA4, SLC35G1, NUP188, PRC1, MRPL55, CDC25A, MCM6, PMS2P7, C8orf88, ATRIP, SLC6A15,
RFESD, CASQ2, UBE2O, RP11-201K10.3, WNT10B, CKB, FGF6, TRIP13, PITX3, ACLY, CHAF1A, PARP1, FZD9, RPA2, RAD51AP1, RP11-540D14.8, NKX2-4, ETV2, AD000671.6, NOC2L, DPYSL5, CCT3, CBX3P9, PRMT5, DNMT1,
RAC3, LIN9, NCAPD2, RP11-475E11.9, NKX2-8, EFTUD2, RAD54L, RACK1, DTL, SENP3, AURKB, RPL23A, CSTF2T, LBR, RSPO2, CSTF2, RNF40, CDC45, TAF5, TARS1, RBMX, UCK2, DLX4, AC004381.6, PCGF6,
POLE3, AARS2, TBX5, ELOVL2, PRDM8, KPNB1, GRK6, MCMBP, POU4F1, HES7, ENAH, SMG8, NCAPH, CAMKK1, CPOX, ATAD3A, NEIL3, RP11-490H24.5, HOXD13, TTLL12, FEN1, DEGS1, CEP85, NKX2-5, ODAD2,
PMS2P2, ESPL1, H3C6, SPEG, SLC35F1, KATNB1, TAF5L, MADCAM1, LRCH2, KCNQ4, SLC16A14, ABCF2, NCAPD3, ORC1, DARS2, MCM7, OTUB2, ISL2, AHRR, ELOVL4, POLD1, CCT7, HYAL3, CAD, H2BC6,
IGDCC4, PANK4, CENPU, RBM14-RBM4, USP39, FARSA, ZSWIM2, BYSL, IARS1, TTC33, CCDC140, SP9, RUVBL2, KATNA1, RFC2, C9orf40, TIPIN, CDT1, EN2, ASF1B, MCM10, RP11-262M14.2, MAP7D3, GBX1, EME1,
PRPS1, BAG2, PAX3, RP11-257K9.8, TRPC3, RPA1, MTFR2, IGF2BP1, AL358852.1, RP11-109L13.5, XPO6, TIMELESS, RAET1K, ZMYND19, POMGNT2, DHFR, H2BC7, VAX2, SCML2, EPOP, C10orf88, C5orf34, BORA, PRCC, CKAP2,
USP12PX, BIRC5, PPM1G, MDC1, IGSF9B, AC009517.2, UHRF1, U91328.2, B4GALT2, RP11-251G23.2, SETD7, ZBED8, EIF3B, GTF3C5, PFAS, MYBBP1A, NCAPG2, CDC7, SF3A3, CFL2, GXYLT1P2, AL022578.1, RPS3AP41, PIP5K1A, RFPL4AP1,
RANGAP1, PLK1, ZNF689, TOPBP1, RP11-66N5.2, RP11-76E16.2, HROB, RP11-24M17.5, REXO1L12P, SSRP1, H2BC15, NUP133, KIAA0408, NMNAT1P5, QRICH1, SRP68, PPAN, EPRS1, EPHA5, CNN1, TICRR, FHL1, COMMD3-BMI1, MAGED4, IGLVIV-65,
PPP1R26P4, MTHFD1, DIRC1, MCM4, INCENP, AC004066.2, PKN3, TTK, TRIM9, GTSE1, ENTREP3, RPL12P39, DPY19L2P3, POLR2B, DEPDC1, RP11-342F17.2, OR52J2P, ENTR1, H2AZ1, BBS7, AC005559.3, TSR1, SLC10A4, SMOC1, MTCL3
